Relations of Homo sapiens CANX in curated interaction databases, through Pathway Commons (part 1 of 2)

CANX interacts with A4GALT (IntAct/BioGRID) [PMID 28514442, 33961781]; A4GNT (BioGRID) [PMID 33961781]; AAAS (IntAct/BioGRID) [PMID 29568061]; AAR2 (BioGRID) [PMID 28515276]; ABCA1 (IntAct/DIP) [PMID 25170080]; ABCA2 (BioGRID) [PMID 33961781]; ABCA3 (IntAct) [PMID 20863830]; ABCB1 (BioGRID) [PMID 35271311]; ABCC1 (BioGRID) [PMID 26344197]; ABCC2 (HPRD) [PMID 12222674]; ABCC3 (BioGRID) [PMID 26344197]; ABHD12 (BioGRID) [PMID 35271311]; ACADM (BioGRID) [PMID 26344197]; ACADVL (BioGRID) [PMID 31536960]; ACBD3 (IntAct/BioGRID) [PMID 29568061]; ACBD5 (IntAct/BioGRID) [PMID 29568061]; ACE2 (BioGRID) [PMID 36057605, 36584595]; ACHE (IntAct) [PMID 22805525]; ACO2 (BioGRID) [PMID 24981860]; ACP2 (BioGRID) [PMID 35271311]; ACP3 (BioGRID) [PMID 28675297]; ACP5 (BioGRID) [PMID 27432908]; ACSL3 (IntAct/BioGRID) [PMID 29568061, 35271311]; ACTC1 (BioGRID) [PMID 30890647]; ACTN4 (BioGRID) [PMID 24981860].
CANX interacts with ACTR3 (BioGRID) [PMID 34079125]; ACVR1 (BioGRID) [PMID 36736316]; ACVR2A (IntAct/BioGRID) [PMID 32707033]; ACVR2B (BioGRID) [PMID 35271311]; ADAM10 (BioGRID) [PMID 35271311]; ADAM15 (IntAct/BioGRID) [PMID 29568061, 35271311]; ADAM17 (BioGRID) [PMID 35271311]; ADAM21 (IntAct/BioGRID) [PMID 28514442, 33961781]; ADAM22 (BioGRID) [PMID 35271311]; ADAM23 (BioGRID) [PMID 35271311]; ADAM30 (IntAct/BioGRID) [PMID 28514442, 33961781]; ADAM9 (IntAct/BioGRID) [PMID 29568061, 35271311]; ADCK1 (IntAct/BioGRID) [PMID 32707033]; ADCK2 (IntAct/BioGRID) [PMID 32707033]; ADCY9 (IntAct/BioGRID) [PMID 29568061]; ADGRE5 (BioGRID) [PMID 35271311]; ADGRG5 (IntAct/BioGRID) [PMID 28514442, 33961781]; ADGRL2 (BioGRID) [PMID 35271311]; ADRB2 (BioGRID) [PMID 23798571]; AGPS (BioGRID) [PMID 31536960]; AGR2 (BioGRID) [PMID 30575818, 31436131]; AGRN (BioGRID) [PMID 29872149]; AGT (IntAct/BioGRID) [PMID 28514442, 33961781]; AHCYL1 (IntAct/BioGRID) [PMID 29568061, 35271311]; AHSG (IntAct/BioGRID) [PMID 29568061].
CANX interacts with AKAP1 (BioGRID) [PMID 34079125]; ALCAM (BioGRID) [PMID 35271311]; ALDH1A2 (IntAct/BioGRID) [PMID 29568061]; ALDH3A2 (IntAct/BioGRID) [PMID 29568061, 35271311]; ALG10 (BioGRID) [PMID 35271311]; ALG9 (BioGRID) [PMID 35271311]; ALK (IntAct/BioGRID) [PMID 35384245]; AMFR (BioGRID) [PMID 21343306]; AMIGO1 (BioGRID) [PMID 33961781]; AMIGO3 (IntAct/BioGRID) [PMID 28514442, 33961781]; ANKLE2 (IntAct/BioGRID) [PMID 29568061]; ANKRD26 (IntAct/BioGRID) [PMID 30021884]; ANKRD46 (BioGRID) [PMID 35271311]; ANO6 (IntAct/BioGRID) [PMID 29568061, 35271311]; AP1S1 (BioGRID) [PMID 35271311]; APMAP (BioGRID) [PMID 26344197, 35271311]; APOB (BioGRID/HPRD) [PMID 9765244, 14498830]; APOBEC3C (IntAct/BioGRID) [PMID 29568061]; APOE (BioGRID) [PMID 31536960]; APP (IntAct/BioGRID) [PMID 30664241, 31536960, 32814053, 35271311]; ARF6 (IntAct/BioGRID) [PMID 29568061]; ARHGAP1 (IntAct/BioGRID) [PMID 29568061]; ARHGAP24 (BioGRID) [PMID 36168627]; ARMC8 (BioGRID) [PMID 29911972]; ARMCX3 (BioGRID) [PMID 31536960].
CANX interacts with ARMCX5 (IntAct/BioGRID) [PMID 30021884]; ARSG (IntAct/BioGRID) [PMID 28514442, 33961781]; ARSK (BioGRID) [PMID 33961781, 35271311]; ART4 (BioGRID) [PMID 33961781]; ASAH1 (BioGRID) [PMID 35271311]; ASGR1 (BioGRID) [PMID 23233672]; ASIC1 (BioGRID) [PMID 35271311]; ASPH (BioGRID) [PMID 31536960, 35271311]; ASXL1 (BioGRID) [PMID 32683582]; ATAD3B (IntAct/BioGRID) [PMID 29568061]; ATF2 (IntAct/BioGRID) [PMID 22304920]; ATF6 (BioGRID) [PMID 35271311]; ATF6B (BioGRID) [PMID 35271311]; ATL3 (BioGRID) [PMID 26344197]; ATP11C (BioGRID) [PMID 35271311]; ATP13A1 (BioGRID) [PMID 26344197, 35271311]; ATP1A1 (BioGRID) [PMID 35271311]; ATP1B1 (BioGRID) [PMID 26344197]; ATP1B2 (BioGRID) [PMID 35271311]; ATP1B3 (IntAct/BioGRID) [PMID 29568061, 33961781, 35271311]; ATP2A1 (BioGRID) [PMID 31536960, 34079125]; ATP2A2 (IntAct/BioGRID) [PMID 20528919, 22045338, 31536960, 35271311]; ATP2B1 (IntAct/BioGRID) [PMID 26344197, 29568061]; ATP2B3 (BioGRID) [PMID 26344197]; ATP2B4 (BioGRID) [PMID 26344197].
CANX interacts with ATP5F1A (BioGRID) [PMID 31536960]; ATP5F1B (BioGRID) [PMID 31536960]; ATP5F1C (IntAct/BioGRID) [PMID 29568061, 31536960]; ATP5PB (IntAct/BioGRID) [PMID 29568061, 31536960]; ATP5PD (IntAct/BioGRID) [PMID 29568061]; ATP5PO (IntAct/BioGRID) [PMID 29568061]; ATP6AP1 (IntAct/BioGRID) [PMID 29568061, 35271311]; ATP6AP2 (IntAct/BioGRID) [PMID 29568061, 35271311]; ATP6V0A2 (BioGRID) [PMID 35271311]; ATP6V0C (BioGRID) [PMID 35271311]; ATP6V1A (BioGRID) [PMID 31536960]; ATP6V1B2 (BioGRID) [PMID 31536960]; ATP6V1F (IntAct/BioGRID) [PMID 29568061]; ATRN (BioGRID) [PMID 35271311]; ATXN3 (IntAct/BioGRID) [PMID 26496610, 30455355]; AUP1 (IntAct/BioGRID) [PMID 29568061, 35271311]; AXL (IntAct/BioGRID) [PMID 32707033, 35384245, 36736316]; B2M (HPRD) [PMID 9545232]; B3GALT5 (BioGRID) [PMID 33961781]; B3GAT1 (BioGRID) [PMID 34079125]; B3GNT2 (BioGRID) [PMID 35271311]; B3GNT3 (IntAct/BioGRID) [PMID 28514442, 33961781]; B3GNT7 (BioGRID) [PMID 33961781]; B4GALT3 (IntAct/BioGRID) [PMID 29568061, 33961781]; B4GAT1 (BioGRID) [PMID 35271311].
CANX interacts with BACE1 (IntAct) [PMID 20354142]; BAG1 (BioGRID) [PMID 34428256]; BANF1 (IntAct/BioGRID) [PMID 29568061]; BAP1 (BioGRID) [PMID 35446349]; BASP1 (IntAct/BioGRID) [PMID 29568061]; BCAM (BioGRID) [PMID 35271311]; BCAP31 (IntAct/BioGRID/HPRD) [PMID 11851433, 11917123, 29568061, 34079125]; BCHE (BioGRID) [PMID 35271311]; BCKDHA (BioGRID) [PMID 31536960]; BCKDHB (BioGRID) [PMID 31536960]; BCL2L13 (BioGRID) [PMID 31536960]; BIRC3 (BioGRID) [PMID 30948266]; BMI1 (BioGRID) [PMID 24457600]; BMP7 (BioGRID) [PMID 35271311]; BMP8A (BioGRID) [PMID 35271311]; BMPR1A (BioGRID) [PMID 27684187, 36736316]; BRI3BP (BioGRID) [PMID 35271311]; BRICD5 (BioGRID) [PMID 33961781]; BRINP2 (IntAct/BioGRID) [PMID 28514442, 33961781]; BSCL2 (BioGRID) [PMID 17387721]; BSG (IntAct/BioGRID) [PMID 29568061, 31536960, 35271311]; BTF3 (BioGRID) [PMID 33644029]; BTN2A1 (BioGRID) [PMID 35271311]; C19orf25 (IntAct/BioGRID) [PMID 29568061]; C1GALT1C1 (BioGRID) [PMID 35271311].
CANX interacts with C1QBP (BioGRID) [PMID 31536960]; C1orf43 (IntAct/BioGRID) [PMID 29568061]; C6orf120 (BioGRID) [PMID 35271311]; C9orf72 (IntAct/BioGRID) [PMID 29568061]; CACHD1 (BioGRID) [PMID 35271311]; CACNA2D1 (BioGRID) [PMID 35271311]; CACNA2D2 (BioGRID) [PMID 35271311]; CALR (BioGRID/HPRD) [PMID 9545232, 10436013, 12239218, 31536960, 35271311]; CALR3 (BioGRID) [PMID 31056421, 34079125]; CALU (BioGRID) [PMID 34079125]; CAMK1 (IntAct/BioGRID) [PMID 32707033]; CAMLG (IntAct/BioGRID) [PMID 29568061]; CAMSAP1 (IntAct/BioGRID) [PMID 29568061]; CAND1 (IntAct/BioGRID) [PMID 21145461]; CANT1 (BioGRID) [PMID 35271311]; CAVIN1 (IntAct/BioGRID) [PMID 29568061]; CBX1 (BioGRID) [PMID 35271311]; CCDC115 (IntAct/BioGRID) [PMID 29568061]; CCDC124 (IntAct/BioGRID) [PMID 29568061]; CCDC167 (BioGRID) [PMID 35271311]; CCDC47 (IntAct/BioGRID) [PMID 29568061, 35271311]; CCDC6 (BioGRID) [PMID 35384245, 36736316]; CCDC66 (BioGRID) [PMID 35271311]; CCDC8 (BioGRID) [PMID 24711643]; CCNF (BioGRID) [PMID 33729478, 36114006].
CANX interacts with CCNJL (IntAct/BioGRID) [PMID 28514442]; CCT3 (BioGRID) [PMID 26344197]; CCT4 (BioGRID) [PMID 26344197]; CCT6A (BioGRID) [PMID 26344197]; CD109 (BioGRID) [PMID 35271311]; CD1A (BioGRID) [PMID 33961781]; CD1B (IntAct/BioGRID) [PMID 28514442, 33961781]; CD1D (BioGRID/HPRD) [PMID 12239218]; CD1E (IntAct/BioGRID) [PMID 28514442, 33961781]; CD247 (IntAct) [PMID 24502978]; CD302 (BioGRID) [PMID 35271311]; CD3D (IntAct/BioGRID/HPRD) [PMID 8621641, 25241761, 33961781]; CD46 (BioGRID) [PMID 35271311]; CD63 (BioGRID) [PMID 35271311]; CD74 (IntAct/BioGRID) [PMID 30833792]; CD81 (IntAct) [PMID 32900848]; CD82 (HPRD) [PMID 11350933]; CD9 (HPRD) [PMID 9295027]; CDC34 (BioGRID) [PMID 29564676]; CDC42 (BioGRID) [PMID 31871319]; CDC73 (BioGRID) [PMID 27462432]; CDCA3 (IntAct/BioGRID) [PMID 29568061]; CDH2 (BioGRID) [PMID 35271311]; CDK20 (IntAct/BioGRID) [PMID 32707033]; CDK5RAP3 (IntAct/BioGRID) [PMID 29568061].
CANX interacts with CDK7 (BioGRID) [PMID 36042349]; CDKAL1 (IntAct/BioGRID) [PMID 29568061]; CDKN2A (IntAct/BioGRID) [PMID 29568061]; CEMIP2 (BioGRID) [PMID 35271311]; CENPQ (IntAct/BioGRID) [PMID 30021884]; CEP152 (IntAct) [PMID 35709258]; CEP250 (IntAct/BioGRID) [PMID 30021884]; CERS2 (BioGRID) [PMID 35271311]; CERS6 (BioGRID) [PMID 35271311]; CFAP263 (IntAct/BioGRID) [PMID 29568061]; CFTR (BIND/IntAct/BioGRID/HPRD) [PMID 7513695, 12208510, 15105504, 16546175, 17110338, 18716059 and 4 more]; CHCHD2 (IntAct/BioGRID) [PMID 29568061]; CHD4 (BioGRID) [PMID 28977666]; CHML (IntAct/BioGRID) [PMID 29568061]; CHMP4B (IntAct/BioGRID) [PMID 26496610]; CHMP4C (BioGRID) [PMID 31586073]; CHMP7 (IntAct/BioGRID) [PMID 29568061]; CHP1 (IntAct/BioGRID) [PMID 29568061]; CHRNA5 (BioGRID) [PMID 9642271, 35271311]; CHRNB2 (BioGRID) [PMID 33961781]; CHST12 (BioGRID) [PMID 33961781]; CHST14 (IntAct/BioGRID) [PMID 28514442, 33961781, 35271311]; CHST15 (IntAct/BioGRID) [PMID 26496610, 28514442, 33961781]; CHST2 (BioGRID) [PMID 33961781]; CHST5 (BioGRID) [PMID 33961781].
CANX interacts with CHST6 (IntAct/BioGRID) [PMID 28514442, 33961781]; CHST8 (IntAct/BioGRID) [PMID 26186194, 28514442, 33961781]; CHST9 (IntAct/BioGRID) [PMID 26186194, 28514442, 33961781]; CHTOP (IntAct/BioGRID) [PMID 29568061]; CHUK (IntAct/BioGRID) [PMID 32707033]; CISD2 (IntAct/BioGRID) [PMID 20010695, 35271311]; CIT (BioGRID) [PMID 31586073]; CKAP4 (IntAct/BioGRID) [PMID 29568061, 34079125, 35271311]; CLCC1 (IntAct/BioGRID) [PMID 29568061, 35271311]; CLEC14A (BioGRID) [PMID 23979707]; CLEC18A (BioGRID) [PMID 33961781]; CLEC2B (BioGRID) [PMID 33961781]; CLEC2D (IntAct/BioGRID) [PMID 28514442, 33961781]; CLEC4E (BioGRID) [PMID 33961781]; CLGN (IntAct/BioGRID) [PMID 29568061, 35271311]; CLMN (IntAct/BioGRID) [PMID 29568061]; CLN5 (BioGRID) [PMID 23464991]; CLPTM1 (BioGRID) [PMID 35271311]; CLPTM1L (BioGRID) [PMID 35271311]; CLTA (IntAct/BioGRID) [PMID 29568061]; CLTC (BioGRID) [PMID 26344197]; CLU (IntAct/BioGRID) [PMID 26496610, 35271311]; CNNM2 (BioGRID) [PMID 35271311]; CNNM3 (IntAct/BioGRID) [PMID 29568061, 35271311]; CNPY3 (BioGRID) [PMID 35271311].
CANX interacts with CNR2 (IntAct/BioGRID) [PMID 31616248]; CNTNAP1 (BioGRID) [PMID 35271311]; CNTNAP2 (IntAct/BioGRID) [PMID 22872700]; COA3 (BioGRID) [PMID 31536960]; COLEC12 (BioGRID) [PMID 35271311]; COLGALT1 (BioGRID) [PMID 35271311]; COMT (BioGRID) [PMID 31536960]; COPA (BioGRID) [PMID 35271311]; COPB1 (BioGRID) [PMID 26344197, 35271311]; COPB2 (IntAct/BioGRID) [PMID 29568061, 35271311]; COPE (IntAct/BioGRID) [PMID 29568061, 35271311]; COPG1 (IntAct/BioGRID) [PMID 29568061]; COPG2 (IntAct/BioGRID) [PMID 29568061, 35271311]; COQ8A (IntAct/BioGRID) [PMID 32707033]; CORO1C (BioGRID) [PMID 31536960]; COTL1 (IntAct/BioGRID) [PMID 30021884]; COX15 (IntAct/BioGRID) [PMID 29128334, 29568061]; COX4I1 (BioGRID) [PMID 31536960]; COX6C (BioGRID) [PMID 31536960]; COX7A2L (BioGRID) [PMID 31536960]; COX7C (BioGRID) [PMID 31536960]; COX8A (BioGRID) [PMID 31536960]; CPA5 (IntAct/BioGRID) [PMID 28514442, 33961781]; CPD (IntAct/BioGRID) [PMID 29568061, 35271311]; CPVL (BioGRID) [PMID 35271311].
CANX interacts with CSNK1D (IntAct/BioGRID) [PMID 32707033]; CSNK1G2 (IntAct/BioGRID) [PMID 32707033]; CSNK2A1 (IntAct/BioGRID) [PMID 22113938]; CSRP1 (IntAct/BioGRID) [PMID 29568061]; CSTL1 (BioGRID) [PMID 33961781]; CSTPP1 (IntAct/BioGRID) [PMID 29568061]; CTBP1 (IntAct) [PMID 31041561]; CTSD (BioGRID) [PMID 35271311]; CTSH (BioGRID) [PMID 35271311]; CUL3 (IntAct/BioGRID) [PMID 21145461, 35563538]; CUL4A (BioGRID) [PMID 32235678]; CUL7 (BioGRID) [PMID 24711643]; CXADR (BioGRID) [PMID 34079125, 35271311]; CYB5A (BioGRID) [PMID 35271311]; CYB5B (BioGRID) [PMID 31536960]; CYB5R3 (IntAct/BioGRID) [PMID 30021884, 35271311]; CYC1 (BioGRID) [PMID 26344197, 31536960]; CYLD (BioGRID) [PMID 31067453]; CYP2C9 (BioGRID) [PMID 34079125]; CYP4A22 (BioGRID) [PMID 33961781]; CYP51A1 (BioGRID) [PMID 35271311]; DAD1 (BioGRID) [PMID 35271311]; DARS1 (BioGRID) [PMID 26344197]; DCAKD (BioGRID) [PMID 35271311]; DCPS (BioGRID) [PMID 29478914].
CANX interacts with DCT (IntAct/BioGRID) [PMID 28514442, 33961781]; DDOST (IntAct/BioGRID) [PMID 26344197, 29568061, 35271311]; DDRGK1 (IntAct/BioGRID) [PMID 29568061, 32807901]; DDX18 (IntAct/BioGRID) [PMID 29568061]; DDX54 (IntAct/BioGRID) [PMID 29568061]; DERL1 (BioGRID) [PMID 28137758, 34079125]; DGCR2 (BioGRID) [PMID 35271311]; DHCR24 (BioGRID) [PMID 35271311]; DHCR7 (BioGRID) [PMID 35271311]; DHFR2 (BioGRID) [PMID 34079125]; DHX30 (IntAct/BioGRID) [PMID 29568061]; DIP2A (IntAct/BioGRID) [PMID 29568061]; DIPK2A (BioGRID) [PMID 35271311]; DLAT (IntAct/BioGRID) [PMID 29568061]; DLST (IntAct/BioGRID) [PMID 29128334]; DMD (DIP) [PMID 25170080]; DNAH10 (IntAct/BioGRID) [PMID 29568061]; DNAJA1 (BioGRID) [PMID 26344197]; DNAJB11 (BioGRID) [PMID 33957083, 35271311]; DNAJB12 (BioGRID) [PMID 33957083, 35271311]; DNAJB9 (BioGRID) [PMID 33957083]; DNAJC1 (IntAct/BioGRID) [PMID 29568061, 33957083]; DNAJC10 (BioGRID) [PMID 33957083]; DNAJC16 (BioGRID) [PMID 35271311]; DNAJC25 (BioGRID) [PMID 33957083].
CANX interacts with DNAJC3 (BioGRID) [PMID 33957083]; DNAJC30 (BioGRID) [PMID 33957083]; DNASE2 (IntAct/BioGRID) [PMID 28514442, 33961781]; DPEP3 (IntAct/BioGRID) [PMID 28514442, 33961781]; DPP4 (BioGRID) [PMID 34709727]; DPY19L1 (BioGRID) [PMID 35271311]; DPY19L4 (BioGRID) [PMID 35271311]; DPY30 (IntAct/BioGRID) [PMID 29568061]; DSC3 (BioGRID) [PMID 35271311]; DSG2 (IntAct/BioGRID) [PMID 29568061]; DUSP23 (BioGRID) [PMID 28675297]; DUSP28 (BioGRID) [PMID 28675297]; DUSP6 (BioGRID) [PMID 28675297]; DUSP9 (BioGRID) [PMID 28675297]; DVL1P1 (IntAct) [PMID 29568061]; DVL3 (IntAct/BioGRID) [PMID 29568061]; DYNLL1 (IntAct/BioGRID) [PMID 29568061]; EBI3 (BioGRID/HPRD) [PMID 8551575]; ECE1 (IntAct/BioGRID) [PMID 29568061, 35271311]; ECEL1 (BioGRID) [PMID 33961781]; EDEM1 (IntAct/BioGRID/HPRD) [PMID 12610305, 17360537, 21632540, 22119785, 24910992, 32423001]; EDEM2 (BioGRID) [PMID 24910992]; EDEM3 (BioGRID) [PMID 28366632]; EEF2 (BioGRID) [PMID 31536960]; EFTUD2 (BioGRID) [PMID 28515276].
CANX interacts with EGFR (IntAct/BioGRID) [PMID 24189400, 24797263, 25754235, 28065597]; EGLN1 (IntAct/BioGRID) [PMID 29568061]; EGLN3 (BioGRID) [PMID 26972000]; EHBP1 (IntAct/BioGRID) [PMID 29568061]; EI24 (BioGRID) [PMID 35271311]; EIF2AK3 (IntAct/BioGRID) [PMID 29568061]; EIF3F (BioGRID) [PMID 35271311]; ELAVL1 (BioGRID) [PMID 19322201]; ELOVL1 (BioGRID) [PMID 35271311]; ELOVL5 (BioGRID) [PMID 34079125, 35271311]; EMC1 (IntAct/BioGRID) [PMID 22119785, 27342126, 29568061, 35271311]; EMC2 (IntAct/BioGRID) [PMID 27342126, 29568061, 31536960]; EMC3 (IntAct/BioGRID) [PMID 29568061, 35271311]; EMC4 (IntAct/BioGRID) [PMID 29568061, 31536960, 35271311]; EMC7 (IntAct/BioGRID) [PMID 29568061, 35271311]; EMC8 (IntAct/BioGRID) [PMID 29568061, 31536960, 35271311]; EMD (IntAct/BioGRID) [PMID 29568061, 34079125, 35271311]; ENPP1 (BioGRID) [PMID 35271311]; ENPP4 (BioGRID) [PMID 35271311]; ENTPD6 (IntAct/BioGRID) [PMID 29568061, 35271311]; EPHA10 (IntAct/BioGRID) [PMID 35384245]; EPHA3 (IntAct/BioGRID) [PMID 35384245]; EPHA8 (IntAct/BioGRID) [PMID 35384245]; EPRS1 (BioGRID) [PMID 26344197]; ERBB2 (IntAct/BioGRID) [PMID 24189400, 35384245].
CANX interacts with ERBB3 (IntAct/BioGRID) [PMID 24189400, 35384245]; ERGIC1 (BioGRID) [PMID 34079125]; ERGIC3 (BioGRID) [PMID 35271311]; ERLIN1 (IntAct/BioGRID) [PMID 29568061, 35271311]; ERLIN2 (IntAct/BioGRID) [PMID 21343306, 29568061, 35271311]; ERP29 (BioGRID) [PMID 35271311]; ERP44 (BioGRID) [PMID 24981860, 35271311]; ESR2 (BioGRID) [PMID 29509190]; ESRRB (BioGRID) [PMID 24189400]; ESYT1 (IntAct/BioGRID) [PMID 29568061]; ESYT2 (IntAct/BioGRID) [PMID 29568061]; ETFA (BioGRID) [PMID 26344197]; ETFDH (BioGRID) [PMID 31536960]; EWSR1 (BioGRID) [PMID 24999758]; EXT2 (BioGRID) [PMID 35271311]; EZH2 (BioGRID) [PMID 36517590]; F2RL1 (IntAct/BioGRID) [PMID 28298427]; F8 (BioGRID/HPRD) [PMID 9525969]; FAF2 (BioGRID) [PMID 35271311]; FAM107A (IntAct/HPRD) [PMID 16169070]; FAM169A (IntAct/BioGRID) [PMID 29568061]; FAM187B (IntAct/BioGRID) [PMID 26186194, 28514442, 33961781]; FAM20C (BioGRID) [PMID 32149426]; FAM234B (BioGRID) [PMID 35271311]; FAM3C (BioGRID) [PMID 35271311].
CANX interacts with FANCD2 (BioGRID) [PMID 31180492]; FBLN1 (BioGRID) [PMID 35271311]; FBXO6 (BioGRID) [PMID 22268729]; FBXW7 (BioGRID) [PMID 33658012]; FERMT2 (IntAct/BioGRID) [PMID 29568061]; FGFR1 (IntAct/BioGRID) [PMID 18022941, 35384245]; FGFR2 (IntAct/BioGRID) [PMID 35384245]; FGFR4 (IntAct/BioGRID) [PMID 35384245]; FKBP8 (BioGRID) [PMID 35271311]; FLNA (DIP) [PMID 25170080]; FLOT1 (IntAct/BioGRID) [PMID 29568061]; FLT3 (IntAct/BioGRID) [PMID 32707033]; FLT4 (IntAct/BioGRID) [PMID 35384245]; FNDC3A (IntAct/BioGRID) [PMID 29568061, 32963011]; FOS (IntAct/BioGRID) [PMID 35140242]; FOXL1 (IntAct/BioGRID) [PMID 35140242]; FOXRED2 (IntAct/BioGRID) [PMID 22119785, 35271311]; FSHR (HPRD) [PMID 9528938]; FSIP2 (IntAct/BioGRID) [PMID 30021884]; FTSJ3 (IntAct/BioGRID) [PMID 29568061]; FUCA2 (IntAct/BioGRID) [PMID 28514442, 33961781, 35271311]; FUT9 (IntAct/BioGRID) [PMID 28514442]; FZD6 (BioGRID) [PMID 35271311]; GAA (BioGRID) [PMID 33961781]; GABARAPL1 (IntAct) [PMID 20562859].
CANX interacts with GABARAPL2 (IntAct) [PMID 20562859]; GABRA1 (BioGRID) [PMID 26945068, 36030824]; GABRG2 (IntAct/BioGRID) [PMID 28514442, 33961781]; GAL3ST1 (IntAct/BioGRID) [PMID 28514442, 33961781]; GAL3ST2 (BioGRID) [PMID 33961781]; GALNT8 (BioGRID) [PMID 33961781]; GANAB (BioGRID) [PMID 22939629, 35271311]; GATA4 (BioGRID) [PMID 35271311]; GBA1 (IntAct/BioGRID) [PMID 26496610, 34644545, 35271311]; GDF1 (BioGRID) [PMID 35271311]; GGCX (BioGRID) [PMID 35271311]; GGH (BioGRID) [PMID 24981860, 33961781, 35271311]; GGT1 (BioGRID) [PMID 21712391]; GJB1 (BioGRID) [PMID 30737405]; GJD3 (BioGRID) [PMID 34079125]; GLA (IntAct/BioGRID) [PMID 29568061, 35271311]; GLB1 (BioGRID) [PMID 35271311]; GLG1 (BioGRID) [PMID 35271311]; GLT6D1 (BioGRID) [PMID 33961781]; GLT8D1 (BioGRID) [PMID 35271311]; GMNN (BioGRID) [PMID 35271311]; GNAI3 (IntAct/BioGRID) [PMID 29568061]; GNB1 (IntAct/BioGRID) [PMID 29568061]; GNB2 (IntAct/BioGRID) [PMID 29568061]; GNG5 (BioGRID) [PMID 35271311].
CANX interacts with GNL3 (IntAct/BioGRID) [PMID 29568061]; GOLM2 (BioGRID) [PMID 35271311]; GORASP2 (IntAct/BioGRID) [PMID 29568061, 35271311]; GPAT3 (IntAct/BioGRID) [PMID 29568061]; GPAT4 (IntAct/BioGRID) [PMID 29568061]; GPC1 (BioGRID) [PMID 27576135]; GPC3 (BioGRID) [PMID 33961781]; GPC4 (BioGRID) [PMID 35271311]; GPR35 (IntAct/BioGRID) [PMID 28298427]; GPX8 (BioGRID) [PMID 35271311]; GRAMD1A (IntAct/BioGRID) [PMID 29568061]; GRIA1 (HPRD) [PMID 10461883]; GRIN1 (BioGRID/HPRD) [PMID 14732708]; GRIN2A (BioGRID) [PMID 33961781]; GRIN3B (BioGRID) [PMID 33961781]; GRK6 (IntAct/BioGRID) [PMID 32707033]; GRN (IntAct/BioGRID) [PMID 29568061]; GUSB (IntAct/BioGRID) [PMID 29568061]; GXYLT1 (IntAct/BioGRID) [PMID 28514442, 29568061, 33961781]; HACD3 (BioGRID) [PMID 35271311]; HADHA (IntAct/BioGRID) [PMID 29568061, 31536960]; HADHB (IntAct/BioGRID) [PMID 29568061, 31536960]; HAL (IntAct/BioGRID) [PMID 29568061]; HDAC2 (BioGRID) [PMID 30737378]; HDAC5 (BioGRID) [PMID 21081666].
CANX interacts with HDAC6 (BioGRID) [PMID 35676659]; HERC1 (IntAct/BioGRID) [PMID 30021884]; HEXB (BioGRID) [PMID 35271311]; HLA-A (IntAct/BioGRID/HPRD) [PMID 17467700, 29568061, 35271311]; HLA-B (BioGRID) [PMID 35271311]; HLA-C (IntAct/BioGRID) [PMID 29568061]; HLA-DMB (BioGRID) [PMID 33961781]; HLA-DQA1 (BioGRID) [PMID 33961781]; HLA-E (HPRD) [PMID 9545232]; HLA-F (HPRD) [PMID 9545232]; HLA-G (HPRD) [PMID 9545232]; HM13 (BioGRID) [PMID 35271311]; HMGB2 (BioGRID) [PMID 24981860]; HMGCR (BioGRID) [PMID 35271311]; HMOX2 (IntAct/BioGRID) [PMID 29568061, 31536960]; HNRNPA1 (BioGRID) [PMID 25324306]; HNRNPH1 (BioGRID) [PMID 26760575]; HOXB6 (BioGRID) [PMID 35271311]; HPN (BioGRID) [PMID 33961781]; HRAS (IntAct) [PMID 30194290]; HS2ST1 (BioGRID) [PMID 35271311]; HS6ST2 (IntAct/BioGRID) [PMID 29568061, 35271311]; HSD17B11 (BioGRID) [PMID 34079125]; HSD17B12 (IntAct/BioGRID) [PMID 29568061]; HSD3B7 (BioGRID) [PMID 34079125].
CANX interacts with HSP90AA1 (BioGRID) [PMID 26344197]; HSP90B1 (BioGRID) [PMID 24981860, 26344197, 31536960, 35271311]; HSPA13 (BioGRID) [PMID 33957083, 35271311]; HSPA5 (IntAct/BioGRID) [PMID 25239945, 33957083, 35271311, 36042349, 36877072]; HSPA8 (BioGRID) [PMID 32687490]; HSPA9 (IntAct) [PMID 22045338]; HTR3A (HPRD) [PMID 12359150]; HUWE1 (BioGRID) [PMID 25147182]; HYAL1 (BioGRID) [PMID 33961781]; HYAL3 (IntAct/BioGRID) [PMID 28514442, 33961781]; HYOU1 (IntAct/BioGRID) [PMID 29568061, 35271311]; ICAM1 (BioGRID) [PMID 31536960]; ICMT (IntAct/BioGRID) [PMID 29568061]; IDH2 (BioGRID) [PMID 24981860]; IDH3A (BioGRID) [PMID 26344197]; IFITM3 (IntAct/BioGRID) [PMID 30833792]; IFNAR1 (BioGRID) [PMID 35271311]; IFNGR1 (BioGRID/HPRD) [PMID 8136357, 35271311]; IGF1R (IntAct/BioGRID) [PMID 35271311, 35384245]; IGF2R (IntAct/BioGRID) [PMID 29568061, 35271311]; IGSF6 (IntAct/BioGRID) [PMID 28514442]; IKBIP (BioGRID) [PMID 35271311]; IKBKG (IntAct) [PMID 14743216]; IL17RA (BioGRID) [PMID 35271311]; IL17RB (BioGRID) [PMID 35271311].
CANX interacts with IL27RA (IntAct/BioGRID) [PMID 28514442, 33961781]; ILK (IntAct/BioGRID) [PMID 32707033]; IMMT (IntAct/BioGRID) [PMID 29568061]; INF2 (IntAct/BioGRID) [PMID 29568061]; INSIG1 (BioGRID) [PMID 32322062]; INSIG2 (BioGRID) [PMID 32322062]; INSR (IntAct/BioGRID) [PMID 35384245]; IP6K1 (IntAct/BioGRID) [PMID 29568061]; IPO9 (BioGRID) [PMID 26344197]; IRAK2 (IntAct/BioGRID) [PMID 32707033]; ISG15 (BioGRID) [PMID 33024031]; ITFG1 (BioGRID) [PMID 25437307]; ITGA6 (BioGRID/HPRD) [PMID 8163531, 35271311]; ITGAV (BioGRID) [PMID 35271311]; ITGB1 (IntAct/BioGRID/HPRD) [PMID 8163531, 9295027, 29568061, 35271311]; ITGB5 (BioGRID) [PMID 35271311]; ITGB7 (BioGRID) [PMID 33961781]; ITM2B (BioGRID) [PMID 35271311]; ITM2C (BioGRID) [PMID 35271311]; ITPR1 (BioGRID) [PMID 35271311]; ITPR3 (IntAct/BioGRID) [PMID 22045338, 35271311]; ITPRIPL1 (BioGRID) [PMID 35271311]; JAG1 (IntAct) [PMID 22487239]; JAG2 (BioGRID) [PMID 35271311]; JAGN1 (BioGRID) [PMID 35271311].
CANX interacts with JAM3 (BioGRID) [PMID 35271311]; JMJD6 (BioGRID) [PMID 33684176]; JPH1 (IntAct/BioGRID) [PMID 29568061]; JUN (IntAct) [PMID 25609649]; KCNH2 (BioGRID) [PMID 17569659, 22242185]; KCNK3 (IntAct) [PMID 36012204]; KDM4C (IntAct/BioGRID) [PMID 24981860]; KDSR (BioGRID) [PMID 26344197]; KIAA0319L (BioGRID) [PMID 35271311]; KIF11 (DIP) [PMID 25170080]; KIF14 (BioGRID) [PMID 31586073]; KIF15 (IntAct/BioGRID) [PMID 30021884]; KIF2A (BioGRID) [PMID 34079125]; KLF16 (IntAct/BioGRID) [PMID 35140242]; KLF8 (IntAct/BioGRID) [PMID 35140242]; KLRB1 (BioGRID) [PMID 33961781]; KLRC1 (BioGRID) [PMID 33961781]; KLRC2 (BioGRID) [PMID 33961781]; KLRC4 (BioGRID) [PMID 33961781]; KLRD1 (BioGRID) [PMID 33961781]; KLRK1 (BioGRID) [PMID 33961781]; KPNA2 (BioGRID) [PMID 26344197]; KPNA3 (BioGRID) [PMID 26344197]; KPNA4 (BioGRID) [PMID 26344197]; KRAS (IntAct/BioGRID) [PMID 30194290].
CANX interacts with KRTCAP2 (BioGRID) [PMID 35271311]; KSR1 (IntAct) [PMID 20679487]; KTN1 (IntAct/BioGRID) [PMID 29568061]; L1CAM (BioGRID) [PMID 22222883]; LACTB (BioGRID) [PMID 31536960]; LAMB2 (BioGRID) [PMID 35271311]; LAMC1 (BioGRID) [PMID 35271311]; LAMP1 (BioGRID) [PMID 35271311]; LAMP2 (BioGRID) [PMID 34079125, 35271311]; LAMP3 (BioGRID) [PMID 34079125]; LANCL1 (IntAct/BioGRID) [PMID 29568061]; LARGE2 (BioGRID) [PMID 35271311]; LARP7 (BioGRID) [PMID 29845934]; LASP1 (IntAct/BioGRID) [PMID 29568061]; LBR (IntAct/BioGRID) [PMID 29568061, 35271311]; LCT (BioGRID/HPRD) [PMID 11751874]; LDLR (BioGRID) [PMID 16257961]; LEMD3 (IntAct/BioGRID) [PMID 29568061]; LGALS3BP (IntAct/BioGRID) [PMID 29568061, 35271311]; LGALS8 (BioGRID) [PMID 34225486]; LGALS9 (BioGRID) [PMID 31995728]; LGMN (BioGRID) [PMID 35271311]; LGR4 (BioGRID) [PMID 24639526]; LHCGR (HPRD) [PMID 9528938]; LIMA1 (IntAct/BioGRID) [PMID 29568061].
CANX interacts with LINC01554 (BioGRID) [PMID 30809309]; LIPA (BioGRID) [PMID 35271311]; LIPG (IntAct/BioGRID) [PMID 28514442, 33961781]; LMAN1 (IntAct/BioGRID) [PMID 19342655, 26344197, 29568061]; LMAN2 (BioGRID) [PMID 35271311]; LMAN2L (BioGRID) [PMID 35271311]; LMBR1L (BioGRID) [PMID 31073040]; LMBRD1 (BioGRID) [PMID 35271311]; LMF2 (IntAct/BioGRID) [PMID 29568061]; LMNB1 (BioGRID) [PMID 34079125]; LNPEP (IntAct/BioGRID) [PMID 26496610, 29568061, 35271311]; LNPK (BioGRID) [PMID 34079125]; LONP1 (BioGRID) [PMID 31536960]; LOXL2 (BioGRID) [PMID 31409639]; LPA (BioGRID/HPRD) [PMID 9717723, 9925657, 12562843]; LPGAT1 (BioGRID) [PMID 35271311]; LRIG2 (BioGRID) [PMID 35271311]; LRP1 (BioGRID/HPRD) [PMID 14980518]; LRPAP1 (BioGRID) [PMID 35271311]; LRPPRC (BioGRID) [PMID 31536960]; LRRC49 (IntAct/BioGRID) [PMID 29568061]; LRRC52 (BioGRID) [PMID 33961781]; LRRC59 (IntAct/BioGRID) [PMID 29568061, 31536960, 34079125, 35271311]; LRRC8A (BioGRID) [PMID 35271311]; LRRC8C (BioGRID) [PMID 35271311].
CANX interacts with LRRC8E (BioGRID) [PMID 35271311]; LRRK2 (IntAct/BioGRID) [PMID 31046837]; LSG1 (IntAct/BioGRID) [PMID 29568061]; LSM8 (IntAct/BioGRID) [PMID 29568061]; LTB4R2 (IntAct/BioGRID) [PMID 28298427]; LTK (IntAct/BioGRID) [PMID 35384245]; LY86 (BioGRID) [PMID 33961781]; LYPD4 (BioGRID) [PMID 33961781]; M6PR (BioGRID) [PMID 35271311]; MACO1 (IntAct/BioGRID) [PMID 29568061]; MAGT1 (IntAct/BioGRID) [PMID 29568061, 35271311]; MAML1 (BioGRID) [PMID 35271311]; MAN2A1 (BioGRID) [PMID 35271311]; MANBAL (BioGRID) [PMID 35271311]; MAP2K2 (IntAct/BioGRID) [PMID 32707033]; MAP2K7 (IntAct/BioGRID) [PMID 32707033]; MAP3K7 (IntAct/BioGRID) [PMID 32707033]; MAP4K5 (IntAct/BioGRID) [PMID 29568061]; MAP7D1 (IntAct/BioGRID) [PMID 29568061]; MAPK13 (IntAct) [PMID 19135240]; MAPK7 (IntAct/BioGRID) [PMID 32707033]; MAPK8IP1 (IntAct) [PMID 18286207]; MAPT (IntAct) [PMID 35063084]; MARCHF5 (BioGRID) [PMID 34747980]; MARCKS (BioGRID) [PMID 30942445].